Organism: Homo sapiens
Source: Enrichr library Rummagene signatures
Set type: gene sets mined from supplementary tables of open-access papers
Resource: https://rummagene.com/

Labelled up (36):
KRIT1, CACNA2D3, ALDH1L1, PGD, RETSAT, HDAC6, MAPK13, PCYOX1, QKI, MLX, MLH3, USP13, DMTF1, SULT1A1, SULT1A2, DAPK1, SLC35E3, MST1L, SEMA6A, PPP3R1, GHR, TMEM243, HIP1R, SULT1A4, MST1,
LRRN3, FADS1, AHNAK, ELOVL6, FGFR4, LIFR, TFPI, PRDX6, TIMP4, SULT1A3, IL6ST

Gene set: PMC9712660-41598 2022 24985 MOESM1 ESM.xlsx-vs IPF-37 Common Elements In IPF DN And Pirfenidone UP
Study: PMC9712660
